Organism: Canis lupus familiaris
Source: Gene Ontology annotations
Aspect: biological process
Evidence codes: IBA biological aspect of ancestor; IEA electronic annotation

Genes annotated directly (2):
- CLSTN2 (calsyntenin 2): involved in, IEA; IBA
- CLSTN3 (calsyntenin 3): involved in, IEA; IBA

Genes annotated directly: involved in, IEA (89):
- IGSF21 (immunoglobin superfamily member 21)
- PCDHGB1
- LOC487173 (protocadherin beta-6)
- PCDH19 (protocadherin 19)
- LOC479600 (beta-catenin-interacting protein 1)
- DSC2 (desmocollin 2)
- CDH23 (cadherin related 23)
- CDH13 (cadherin 13)
- CDH15 (cadherin 15)
- PCDH7 (protocadherin 7)
- A0A8I3NNF8
- PCDH10 (protocadherin 10)
- CADM3 (cell adhesion molecule 3)
- CDHR5 (cadherin related family member 5)
- LOC487178 (protocadherin beta-15)
- CDH16 (cadherin 16)
- CDH10 (cadherin 10)
- PCDH9 (protocadherin 9)
- DSG3 (desmoglein 3)
- CDH8 (cadherin 8)
- LOC487175 (protocadherin beta-14)
- LOC111094198 (protocadherin alpha-5-like)
- PCDHB4
- DSG1 (desmoglein 1)
- DCHS2 (dachsous cadherin-related 2)
- LOC487177 (protocadherin beta-15)
- LOC111091918 (protocadherin alpha-4-like)
- RET (ret proto-oncogene)
- LOC487172 (protocadherin beta-5)
- LOC487174 (protocadherin beta-7)
- HMCN1 (hemicentin 1)
- CDH5 (cadherin 5)
- CDH18 (cadherin 18)
- CDH12 (cadherin 12)
- A0A8I3RZY4
- LOC489647 (cadherin-1-like)
- PCDH15 (protocadherin related 15)
- NPTN (neuroplastin)
- LOC106557821 (protocadherin beta-3)
- CDH26 (cadherin 26)
- PCDH20 (protocadherin 20)
- PCDHB16
- SPEGNB (SPEG neighbor)
- PCDH8 (protocadherin 8)
- PECAM1 (platelet and endothelial cell adhesion molecule 1)
- PCDH17 (protocadherin 17)
- DSG4 (desmoglein 4)
- BSG (basigin)
- ROBO4 (roundabout guidance receptor 4)
- CELSR1 (cadherin EGF LAG seven-pass G-type receptor 1)
- CDHR2 (cadherin related family member 2)
- CDH4 (cadherin 4)
- CDH22 (cadherin 22)
- LOC607624 (protocadherin gamma-A9)
- CDH24 (cadherin 24)
- NECTIN1 (nectin cell adhesion molecule 1)
- CDH9 (cadherin 9)
- FAT4 (FAT atypical cadherin 4)
- CDHR1 (cadherin related family member 1)
- FAT2 (FAT atypical cadherin 2)
- CDH11 (cadherin 11)
- LOC608881 (protocadherin-11 X-linked)
- A0A8I3MK11
- NECTIN4 (nectin cell adhesion molecule 4)
- CDH2 (cadherin 2)
- DSC3 (desmocollin 3)
- CDH7 (cadherin 7)
- CDH6 (cadherin 6)
- CDH19 (cadherin 19)
- CDH20 (cadherin 20)
- CELSR3 (cadherin EGF LAG seven-pass G-type receptor 3)
- CDHR3 (cadherin related family member 3)
- PCDH1 (protocadherin 1)
- CELSR2 (cadherin EGF LAG seven-pass G-type receptor 2)
- PCDH18 (protocadherin 18)
- PCDHGC5
- DSG2 (desmoglein 2)
- CADM2 (cell adhesion molecule 2)
- MDGA2 (MAM domain containing glycosylphosphatidylinositol anchor 2)
- FAT1 (FAT atypical cadherin 1)
- CDH1 (cadherin 1)
- MRPL17 (mitochondrial ribosomal protein L17)
- PCDH12 (protocadherin 12)
- LOC119863934 (protocadherin alpha-12-like)
- PCDHB1 (protocadherin beta 1)
- ICAM5 (intercellular adhesion molecule 5)
- CDH3 (cadherin 3)
- FAT3 (FAT atypical cadherin 3)
- CDH17 (cadherin 17)

Genes annotated directly: involved in, IBA; IEA (13):
CADM1, CADM4, DSCAML1, ESAM, LOC119881742, MDGA1, MYOT, NECTIN2, NECTIN3, PTK7, PVR, SDK1, SDK2

Genes annotated directly: involved in, IBA (10):
TGFBI, CEACAM20, CNTN2, CNTN6, DSCAM, CEACAM18, NRCAM, MUSK, IGSF23, PALLD

GO term: homophilic cell-cell adhesion
The attachment of an adhesion molecule in one cell to an identical molecule in an adjacent cell.
Identifier: GO:0007156
Parent terms: is a cell-cell adhesion
